# TG(20:3(5Z,8Z,11Z)/18:2(9Z,12Z)/18:3(9Z,12Z,15Z))

Organism: Homo sapiens
Source: Harmonizome dataset HMDB Metabolites of Enzymes
Set type: metabolite
Association: protein-metabolite associations by manual literature curation
Measurement: association by literature curation

Genes (34):
- APOB (apolipoprotein B)
- CEL (carboxyl ester lipase)
- MGLL (monoglyceride lipase)
- PNLIPRP1 (pancreatic lipase related protein 1)
- PNLIP (pancreatic lipase)
- CPT1A (carnitine palmitoyltransferase 1A)
- APOA5 (apolipoprotein A5)
- LIPG (lipase G, endothelial type)
- LIPA (lipase A, lysosomal acid type)
- DGAT2 (diacylglycerol O-acyltransferase 2)
- CD36 (CD36 molecule (CD36 blood group))
- APOA4 (apolipoprotein A4)
- APOE (apolipoprotein E)
- CPT2 (carnitine palmitoyltransferase 2)
- SLC27A1 (solute carrier family 27 member 1)
- PNPLA4 (patatin like domain 4, phospholipase and triacylglycerol lipase)
- PLB1 (phospholipase B1)
- MOGAT2 (monoacylglycerol O-acyltransferase 2)
- LIPC (lipase C, hepatic type)
- LIPE (lipase E, hormone sensitive type)
- CPT1B (carnitine palmitoyltransferase 1B)
- CES1 (carboxylesterase 1)
- LPL (lipoprotein lipase)
- PNPLA3 (patatin like domain 3, 1-acylglycerol-3-phosphate O-acyltransferase)
- MOGAT3 (monoacylglycerol O-acyltransferase 3)
- PNLIPRP2 (pancreatic lipase related protein 2 (gene/pseudogene))
- MOGAT1 (monoacylglycerol O-acyltransferase 1)
- MTTP (microsomal triglyceride transfer protein)
- APOC3 (apolipoprotein C3)
- DGAT1 (diacylglycerol O-acyltransferase 1)
- P4HB (prolyl 4-hydroxylase subunit beta)
- APOA1 (apolipoprotein A1)
- CETP (cholesteryl ester transfer protein)
- LIPF (lipase F, gastric type)

Link: http://www.hmdb.ca/metabolites/HMDB51150
